Organism: Homo sapiens
Source: Enrichr library Rummagene kinases
Set type: gene sets mined from supplementary tables of open-access papers
Resource: https://rummagene.com/

Genes (22):
ARID1B, PAK1, XRCC2, BCR, RNF139, PIK3CA, AKT1, KAT6A, MRE11, POLE, KMT2C, CYP3A5, PTCH2, PDK1, EPHB2, GATA3, PHLPP1, FGFR1, VEGFB, PTEN, IKZF1, AXIN2

Gene set: PMC10210411-13058 2023 1627 MOESM4 ESM.xlsx-HR HER2- mutations-Gene ERBB2
Study: PMC10210411
